Set: cone-rod dystrophy
Species: Homo sapiens
Database: Harmonizome dataset HPO Gene-Disease Associations
Description: A retinal degeneration that is an inherited progressive disease that causes deterioration of the cone and rod photoreceptor cells and often results in blindness. (Human Disease Ontology, DOID_0050572)
Link: http://compbio.charite.de/hpoweb/showterm?id=HP:0000548
Set type: phenotype
Association: gene-phenotype associations by mapping disease genes to disease phenotypes
Measurement: association by data aggregation

Genes (12):
PROM1, ALMS1, SEMA4A, ADAM9, GUCY2D, SLC19A2, RPGR, CNNM4, ABCA4, CRX, RAX2, PCYT1A
